# Abnormal Ovarian Follicle Number MP:0008871

Organism: Mus musculus
Source: Enrichr library MGI Mammalian Phenotype Level 4 2024
Set type: genes associated with a phenotype
Resource: http://www.informatics.jax.org/

Genes (23):
- Nobox (NOBOX oogenesis homeobox)
- Gadd45g (growth arrest and DNA-damage-inducible 45 gamma)
- Trp73 (transformation related protein 73)
- C14ORF39
- Fmr1 (fragile X messenger ribonucleoprotein 1)
- Fshr (follicle stimulating hormone receptor)
- Kit (Kit proto-oncogene receptor tyrosine kinase)
- Cbs (cystathionine beta-synthase)
- Galt (galactose-1-phosphate uridyl transferase)
- Mcm9 (minichromosome maintenance 9 homologous recombination repair factor)
- CCDC169-SOHLH2
- Ranbp9 (RAN binding protein 9)
- Hsf2bp (heat shock transcription factor 2 binding protein)
- Gclm (glutamate-cysteine ligase, modifier subunit)
- Faap100 (Fanconi anemia core complex associated protein 100)
- Pin1 (peptidyl-prolyl cis/trans isomerase, NIMA-interacting 1)
- Mei4 (meiotic double-stranded break formation protein 4)
- Brme1 (break repair meiotic recombinase recruitment factor 1)
- Eef2k (eukaryotic elongation factor-2 kinase)
- Kif18a (kinesin family member 18A)
- Gja1 (gap junction protein, alpha 1)
- Fancd2 (Fanconi anemia, complementation group D2)
- Tbpl2 (TATA box binding protein like 2)
